# spermatogenic failure 21

Organism: Homo sapiens
Source: Rat Genome Database disease ontology annotations
Evidence codes: IAGP association of genotype and phenotype

A male infertility due to acephalic spermatozoa that is characterized by acephalic spermatozoa, reduced sperm number and impaired sperm motility that has material basis in homozygous mutation in the BRDT gene on chromosome 1p22.

Genes annotated directly (1):
- BRDT (bromodomain testis associated): IAGP from ClinVar; IAGP from OMIM; IAGP from ClinVar PMID:25741868

Identifier: DOID:0070163
Synonyms: BRDT-RELATED CONDITION; SPGF21
Parent terms: is a autosomal recessive disease; is a male infertility due to acephalic spermatozoa
